rno-miR-20b-3p
Rattus norvegicus, miRDB v6.0

Method: targets predicted by MirTarget, scored from 50 to 100; a score above 80 is most likely real

Predicted targets, score 80 to 90 (44):
Bcl2l11, Nkd2, Glud1, Heyl, Mfn2, Anks6, Marchf3, Ap2a2, Rgl1, Zfp655, Selenot, Cep43, Ctbp2, Piwil1, Rb1, Gypc, Clasp2, Srsf9, Ifih1, Rhoj, Arhgef7, Nadk2, Bcorl1, Kif3b, Wsb1,
Dclk1, Mef2a, Abhd17c, Iqsec3, Otud7b, Usp9x, Ebf1, Rig1, Fam117a, Ppp4r3a, Sorcs2, Rhot1, Plxna2, Cdk17, Rbpj, Fam8a1, Shroom2, Kcnd3, Gtf2h1

Predicted targets, score 90 to 100 (9):
- Adam7 (ADAM metallopeptidase domain 7)
- Adamts15 (ADAM metallopeptidase with thrombospondin type 1 motif, 15)
- Atg10 (autophagy related 10)
- Hspb7 (heat shock protein family B (small) member 7)
- Otor (otoraplin)
- Rab35 (RAB35, member RAS oncogene family)
- Tox (thymocyte selection-associated high mobility group box)
- Usp32 (ubiquitin specific peptidase 32)
- Vezf1 (vascular endothelial zinc finger 1)
